Peromyscus boylii: curated Gene Ontology annotations
Source: UniProt-GOA
Evidence codes: ISS sequence or structural similarity

mitochondrial inner membrane (cellular component, GO:0005743)
- MT-ND3 (NADH-ubiquinone oxidoreductase chain 3): located in, ISS

mitochondrial electron transport, NADH to ubiquinone (biological process, GO:0006120)
- MT-ND3: involved in, ISS

NADH dehydrogenase (ubiquinone) activity (molecular function, GO:0008137)
- MT-ND3: enables, ISS
